# bodies

Organism: Homo sapiens
Source: Harmonizome dataset GeneRIF Biological Term Annotations
Set type: biological term
Association: gene-biological term associations from literature-supported statements describing functions of genes
Measurement: association by literature curation

Genes (320):
ABCA1, ABCA12, ABCA3, ADAMTS13, AFTPH, AGAP2, AGO2, ANXA2, AP1G2, AP3D1, APBB1, APOBEC3F, APOBEC3G, APOE, APOM, APP, ARF6, ARID3A, ARIH1, ATM, ATP13A2, ATR, ATRX, ATXN2, B9D1,
B9D2, BACH2, BBS5, BMI1, BMP1, BRAF, BSPH1, BTBD1, BTBD2, CANX, CARHSP1, CARTPT, CASP8AP2, CBX4, CCNT1, CCP110, CD38, CD63, CDH1, CDKN1A, CELF3, CFH, CHAT, CHEK2, CHFR,
CHGA, CHMP4B, CHMP6, CHRFAM7A, CHRNA4, CHRNB2, CLIP1, CLOCK, CLU, CNTNAP2, COASY, COIL, COL4A1, CP, CPEB1, CREBBP, CRYAB, CSNK1A1, CSNK2A1, CSNK2B, CTSD, CXCL8, CYBB, DAXX, DCP1A,
DDC, DEFB4A, DLG1, DNAJC13, EDC4, EDNRA, EDNRB, EEF1A1, EGFR, EHD4, EIF3A, EIF4E, EIF4ENIF1, EIF4G1, ELF4, EPM2A, EZH2, F8, FASLG, FGF18, FGF2, FGFR3, FHL1, FLNA, FMR1,
FOXA2, FOXL2, FUS, GAL, GATA1, GBA1, GEMIN5, GFRA1, GFRA2, GJA1, GON4L, GPX1, GRN, GSK3B, GSN, H4C16, HCN1, HCRT, HMBOX1, HNRNPC, HPCA, HPS4, HSF1, HSPA8, HSPG2,
HTR1A, HTR3C, HTR3D, HTR3E, HTT, IFIH1, IFNG, IGF2BP1, IKBKE, IL1A, IL2, IL4, INHA, INHBB, IRF3, ITGA5, JUN, JUNB, KAT6A, KDM5B, KISS1, KISS1R, KPNA2, LEP, LMNA,
LOC643387, LRP5, LRP6, LRRK1, LRRK2, LSG1, LSM14A, LSM8, LYZ, MAGEA2, MALAT1, MAP1LC3A, MAP3K10, MAPK1, MAPK8, MAPT, MAVS, MBP, MDM2, MECP2, MFN2, MIAT, MKS1, MOV10, MRE11,
MSH3, MYH9, MYL7, MYO5B, NACC1, NBN, NCOA4, NELFA, NELFB, NELFCD, NELFE, NFATC1, NFE2L2, NHLRC1, NIPAL4, NME1, NOLC1, NONO, NPAT, NPTX2, NR4A1, NR5A2, NRTN, NTRK2, NUDT16,
OPTN, PACRG, PARK7, PAX8, PCNA, PDCD6IP, PDX1, PIAS4, PIKFYVE, PINK1, PLAT, PLD2, PML, PPHLN1, PPP1CC, PRDX5, PRKN, PRMT1, PRPF31, PRPH, PSEN1, PSMB4, PTGDR, PTPN1, PTPN6,
PVALB, RAB3D, RALA, RALGDS, RBCK1, RBM10, RBM45, RCOR1, RET, RN7SL1, RNF4, RP2, RPGR, RPGRIP1, RPGRIP1L, RPLP0, SART3, SDCBP, SELENOP, SELP, SERBP1, SERPINI1, SF1, SFTPB, SHH,
SLC16A7, SLC18A2, SLC6A1, SMN1, SMURF1, SNAP25, SNCA, SNCAIP, SNCG, SNRPB, SNU13, SNX17, SOCS1, SOD1, SOX9, SP1, SP140, SQSTM1, STAT6, STS, STX1A, SUMO1, SYNE2, SYNRG, SYP,
TACR1, TAF6L, TARDBP, TBK1, TBXT, TCF7L2, TERC, TERT, TFAM, TLR3, TMBIM6, TNFRSF11B, TNFRSF6B, TNRC6A, TOPORS, TOR1A, TP53, TP53BP1, TRAF6, TRIM21, TRIM5, TSG101, TTN, TUG1, UBD,
UBL5, UBQLN1, UCP2, UFM1, VAMP3, VCP, VEGFA, VPS25, VPS4A, VRK1, VWF, WDFY3, WDR62, WRAP53, XIAP, YBX1, YWHAH, ZFP36, ZMYM2, ZNF451
